# ZADH2

Organism: Homo sapiens
Source: miEAA, NPInter mature

microRNAs (4):
hsa-miR-186-3p hsa-miR-27b-3p hsa-miR-642a-5p hsa-miR-769-3p
